# CHCHD3 (coiled-coil-helix-coiled-coil-helix domain containing 3)

Organism: Homo sapiens
Source: ChEA3 tissue library, adipose
Content: genes co-expressed with the factor in samples of this tissue

Co-expressed genes (300):
UQCRC2, SDHB, FH, ATP5F1C, RMND1, COQ3, UQCRFS1, NDUFB5, ATP5PB, TMX2, VDAC2, GRPEL1, SFXN4, MRPS35, UQCRH, COPS3, OXSM, SLC25A20, PSMA6, POP4, PPA2, MRPL30, CETN2, MAIP1, MRPS18B,
MECR, PEX19, MRPL50, TOMM22, SETD9, MRPL45, PCCB, COMMD9, EI24, HSD17B10, MTCH2, SDHAF4, TIMM21, DRG1, ECI2, GHITM, ATP6V1D, ISCA1, TMEM69, ETFA, ATP5PD, NFU1, CACYBP, NDUFAF4, ATP5F1B,
ATPAF1, MRPL40, SDHD, MRPS16, EIF2B3, LTAP1, VDAC3, HACL1, COA3, COQ9, PHB1, IMMT, RTN4IP1, CHCHD4, MRPS14, AFG3L2, TSFM, ALDH9A1, MRPS10, GSTZ1, TOMM70, MRPL44, MPC2, KYAT3, TOMM5,
KARS1, PSMD10, IFI27L1, CYCS, COX10, IDH3B, DECR1, NDUFS5, HADHA, CINP, MRPS18A, PRADC1, SPR, NIF3L1, PDSS2, ABHD10, CIAPIN1, DMAC1, SLC66A1LP, DAP3, TALDO1, GNPAT, LANCL2, IDH1, DHRS7B,
KGD4, CDKN2C, APOO, TMEM126A, HADHB, PDHA1, MRPL35, LIAS, TIMM22, ASS1, MRPL47, STARD7, COQ2, PGM1, STEEP1, QRSL1, MRPS11, FAHD1, TCP1, MPC1, CYC1, MRPL58, TIMM8B, MRPL10, LDAH,
TOMM40L, TIMM23, ASH2L, HMGCL, NKIRAS1, PIR, NDUFA6, RIDA, ETFDH, MRPL1, FARS2, MCTS1, NUP88, ALG8, LYPLA1, MRPL27, CCDC51, OXA1L, GLRX3, CHCHD7, MRPL15, HAX1, RHOT1, FBXO8, RTCB,
FARSB, NDUFS2, NDUFAF1, MRPL18, MRAP, PDHX, C1QBP, HSDL2, LGALS12, ACAA2, TTC41P, ACAD8, TRMT10C, TFB2M, GLRX2, PDCD2, SLC25A17, MRPL39, PEX7, UQCC1, TMEM135, SLC67A2, TCAIM, HIKESHI, SAMM50,
MRPL37, PECR, SLC25A33, COPS4, BNIP1, NDUFA9, NDUFB3, HSD17B4, GATB, CAMK1, OSCP1, STK39, KLHDC8B, ERCC8, SUPV3L1, FUNDC2, NUDT15, ISOC1, MMADHC, PSMA7, ALAS1, MPDU1, PSMA1, PRDX2, SEPHS1,
APTX, ALKBH1, TIMMDC1, PSMC2, RWDD2B, TMCO1, CYB5B, YIPF1, MRM3, PRDX3, MRPL9, MTRES1, GPR180, MRPL13, MRPS33, TRIAP1, RAB5IF, CCNH, ATP6V1E1, PLAAT5, COA4, YARS2, ZC3HC1, NDUFA10, TIMM17A,
TEFM, IARS2, NDUFAF2, OLA1, C8orf76, CS, CCT7, SUCLG1, TACO1, ACY1, PRELID3B, SLC25A26, C1orf50, DLD, DHRS4L2, PPIL1, SLC25A4, IFTAP, PSMB5, STBD1, MRPS28, COXFA4, MGST3, DDX28, SLC25A11,
SCCPDH, BSCL2, MTERF3, NDUFB9, PRKAG1, TMEM14B, GFM1, SNRNP25, PSMB7, MCCC2, NDUFS4, ACSF2, ACOT13, PRXL2A, ACOT2, PRORP, SLC25A1, PDSS1, FASTKD5, FASTKD3, UQCRQ, ATP5MF, MRPS27, MRPS22, ATP6V0E1,
CYB5A, NDUFB11, KRT10-AS1, SDHAF3, MRPL16, PLEKHA8P1, ECHS1, COG4, FASTKD2, PEX11A, STAG3L4, PREB, SLC25A13, NR1H3, SMUG1, UPRT, MICU1, ATG4A, GAS2L2, TXNL1, TRMO, VPS25, DHRS11, COQ6, PET117
